voltage-gated calcium channel activity (GO:0005245)
Caenorhabditis elegans, WormEnrichr library GO Molecular Function GeneRIF Predicted zscore

Set type: genes predicted for the term from their co-expression with genes already linked to it

Genes (200):
nrx-1 rimb-1 C26D10.6 srsy-2 gbb-2 rga-6 slo-2 rpy-1 egl-2 slo-1 aex-3 npr-16 trp-1 aexr-3 avr-14 lim-9 tom-1 trp-2 cah-6 pdfr-1 unc-41 H01G02.3 unc-77 dgk-3 sul-2
tyra-3 glr-5 cha-1 frpr-9 atln-2 hif-1 ZC581.9 klp-4 lec-3 unc-25 klu-1 VM106R.1 gar-1 nep-11 daf-5 rbf-1 H11E01.3 ubc-17 ilcr-1 exp-2 kin-2 unc-9 T12A7.2 snt-1 unc-13
tpa-1 kin-1 glb-24 ncx-4 camt-1 apt-9 sol-1 unc-1 rhgf-1 unc-80 scd-2 tag-180 seb-3 nrsn-1 H10E21.5 nhr-1 F20A1.4 syd-1 gpcp-1 unc-14 arcp-1 unc-10 DH11.5 sbt-1 jph-1
cab-1 gpa-7 ptl-1 W05H12.1 pll-1 mpz-1 unc-18 pdf-1 unc-7 sad-1 egl-10 twk-43 npr-3 lgc-39 npr-7 npr-2 clh-2 nep-21 kvs-3 flp-1 shl-1 dmsr-1 glc-3 unc-36 ZK265.7
tbc-16 eat-4 unc-103 kcnl-3 cpna-5 dmsr-8 dyn-1 gar-2 nca-2 cdka-1 nlp-14 marc-5 F32B5.7 ZK721.3 ckr-2 unc-64 saeg-1 K05F1.6 unc-17 mec-18 pghm-1 lev-10 twk-17 inx-1 T28D6.5
frm-3 egl-8 snt-4 lgc-56 cal-4 unc-2 rgs-6 tbc-8 olrn-1 dgk-1 ckr-1 abts-3 unc-31 pde-1 gnrr-4 mfsd-6 daf-37 fmil-1 F19C6.3 F10E7.9 frm-8 dgk-5 F28E10.1 ida-1 F54G2.1
qui-1 nep-26 jnk-1 prhg-1 unc-104 clip-1 pde-4 jip-1 C03H5.6 trk-1 cest-19 aat-5 cla-1 egl-21 lin-14 mgl-2 Y54G2A.26 kcc-2 tmc-1 dop-2 lgc-58 dop-5 nssp-70 K02F2.5 unc-79
dop-1 F21D12.3 madd-4 pitp-1 amt-3 twk-2 plc-1 dyc-1 ccb-1 acy-2 unc-58 lge-1 tax-6 unc-43 egl-19 glb-25 gbb-1 rab-3 ceh-18 bug-1 mgl-3 kcnl-1 mec-1 sipa-1 lgc-46
